Organism: Homo sapiens
Source: miEAA, GO Annotations indirect mature

microRNAs (18):
hsa-miR-3116, hsa-miR-4495, hsa-miR-3187-3p, hsa-miR-6516-3p, hsa-miR-8064, hsa-miR-8485, hsa-miR-335-5p, hsa-miR-155-5p, hsa-miR-6872-3p, hsa-miR-26b-5p, hsa-miR-661, hsa-miR-455-5p, hsa-miR-4529-5p, hsa-miR-4438, hsa-miR-448, hsa-miR-6807-5p, hsa-miR-3190-5p, hsa-miR-7151-3p

microRNA set: response to linoleic acid (GO:0070543)
